negative regulation of actin filament polymerization
Xenopus laevis, Gene Ontology annotations

Any process that stops, prevents, or reduces the frequency, rate or extent of actin polymerization.

Identifier: GO:0030837
Synonyms: down regulation of actin filament polymerization; down-regulation of actin filament polymerization; downregulation of actin filament polymerization; negative regulation of actin polymerization
Parent terms: is a regulation of actin filament polymerization; is a negative regulation of protein polymerization; is a negative regulation of cytoskeleton organization; is a negative regulation of supramolecular fiber organization
Regulates: negatively regulates actin filament polymerization
Child terms with annotated genes: actin filament capping (22)
Aspect: biological process
Evidence codes: IEA electronic annotation

Genes annotated directly: acts upstream of or within, IEA (18):
- hip1.S (huntingtin interacting protein 1 S homeolog)
- hip1r.L (huntingtin interacting protein 1 related L homeolog)
- hip1r.S (huntingtin interacting protein 1 related S homeolog)
- kank1.L (KN motif and ankyrin repeat domains 1 L homeolog)
- kank1.S (KN motif and ankyrin repeat domains 1 S homeolog)
- kank2.L (KN motif and ankyrin repeat domains 2 L homeolog)
- kank2.S (KN motif and ankyrin repeat domains 2 S homeolog)
- kank3.L (KN motif and ankyrin repeat domains 3 L homeolog)
- kank3.S (KN motif and ankyrin repeat domains 3 S homeolog)
- kank4.L (KN motif and ankyrin repeat domains 4 L homeolog)
- kank4.S (KN motif and ankyrin repeat domains 4 S homeolog)
- ssh1.L (slingshot protein phosphatase 1 L homeolog)
- ssh2.L (slingshot protein phosphatase 2 L homeolog)
- ssh3.L (slingshot protein phosphatase 3 L homeolog)
- twf1.L (twinfilin actin binding protein 1 L homeolog)
- twf1.S (twinfilin actin binding protein 1 S homeolog)
- twf2.L (twinfilin actin binding protein 2 L homeolog)
- twf2.S (twinfilin actin binding protein 2 S homeolog)

Further genes annotated to more specific terms (22):
tmod3.L gsn.L lmod2.S capza2.L gsn.S tmod2.L capzb.L lmod2.L sptbn1.L capza1.L sptbn2.L tmod4.L tmod4.S sptb.L tmod1.L sptbn4.L lmod1.S lmod3.S capza2.S lmod3.L capzb.S tmod3.S
